Relations of Homo sapiens GUSBP4 in curated interaction databases, through Pathway Commons

GUSBP4 interacts with YTHDC1 (BioGRID) [PMID 34048709].